Organism: Homo sapiens
Source: BloodGen3 blood transcription modules
Method: co-expression across 16 blood transcriptome conditions

Genes (16):
- WDR11 (WD repeat domain 11)
- ATMIN (ATM interactor)
- RIOX1 (ribosomal oxygenase 1)
- GTPBP8 (GTP binding protein 8)
- NIPA1 (NIPA magnesium transporter 1)
- SREK1 (splicing regulatory glutamic acid and lysine rich protein 1)
- INTS2 (integrator complex subunit 2)
- FCRL3 (Fc receptor like 3)
- PRMT6 (protein arginine methyltransferase 6)
- GLT8D1 (glycosyltransferase 8 domain containing 1)
- MTRFR (mitochondrial translation release factor in rescue)
- MAK16 (MAK16 homolog)
- TAF1B (TATA-box binding protein associated factor, RNA polymerase I subunit B)
- HSPA4 (heat shock protein family A (Hsp70) member 4)
- SBDS (SBDS ribosome maturation factor)
- EXOSC9 (exosome component 9)

Module: M15.116
Module aggregate: A2
